Organism: Homo sapiens
Source: Rat Genome Database disease ontology annotations
Evidence codes: EXP inferred from experiment; IAGP association of genotype and phenotype; ISO sequence orthology; ISS sequence or structural similarity

Genes annotated directly (2):
- ACADVL (acyl-CoA dehydrogenase very long chain): ISO PMID:15840571
- GCDH (glutaryl-CoA dehydrogenase): EXP from CTD PMID:10759157; IAGP from ClinVar; IAGP from OMIM; 62 more

Disease: glutaric acidemia I
An organic acidemia characterized by impaired lysine, hydroxylysine, and tryptophan metabolism, increased urinary excretion of glutaric acid, and accumulation of 3-hydroxyglutaric and glutaric acid, resulting in striatal injury and a severe dystonic dyskinetic movement disorder that has material basis in homozygous or compound heterozygous mutation in the GCDH gene on chromosome 19p13.
Identifier: DOID:0111254
Synonyms: GA1; GA I; glutaric academia type 1; glutaric acidemia 1; glutaric acidemia type 1; Glutaric Acidemia Type I
Parent terms: is a autosomal recessive disease; is a organic acidemia; is a Metabolic Brain Diseases; is a Glutaric Aciduria
